# UDP-galactosyltransferase activity (GO:0035250)

Organism: Mus musculus
Source: miEAA, GO Annotations indirect mature

microRNAs (4):
- mmu-miR-124-3p
- mmu-miR-181a-5p
- mmu-miR-7b-5p
- mmu-miR-9-5p
